# PMC4321714-13046 2014 108 MOESM5 ESM.xls-U251 HATi II Vs U251 down-Unnamed 8

Organism: Homo sapiens
Source: Enrichr library Rummagene signatures
Set type: gene sets mined from supplementary tables of open-access papers
Resource: https://rummagene.com/

Labelled down (1056):
ABCD3, ABCF2, ABCF2-H2BK1, ABL2, ABTB1, ACE2, ACIN1, ACRV1, ACSL1, ACSL4, ACSS3, ACVR1B, ADAM7, ADCK1, ADD2, ADTRP, AFAP1L2, AGBL1, AGBL3, AHCYL2, AIF1, AIRE, AKAP3, AKR1C1, AKR1C2,
AKR1C3, AKR1C4, ALG3, AMBP, AMPD2, ANGEL1, ANGPT2, ANGPTL1, ANGPTL4, ANKRD31, ANKRD50, ANKRD52, ANO7, AP2B1, APCS, APOC1, APOC2, AQP4, ARHGAP9, ARHGEF25, ARL13A, ARRDC2, ARSA, ARSI, ASAP3,
ASB14, ASB4, ASB8, ASIC5, ASNS, ASPDH, ASPH, ASXL2, ASZ1, ATAD3A, ATAD3B, ATAD3C, ATF6B, ATOSA, ATP13A1, ATP13A3, ATP1A4, ATP6V1E2, ATP8B2, ATP9B, ATRN, ATXN1, ATXN1L, ATXN2L, AWAT2,
AXDND1, B3GALT4, B3GNT8, B4GALT7, BAG6, BBC3, BCL11A, BCL2, BEX1, BEX2, BEX4, BIN1, BLTP3B, BLVRB, BMF, BMPER, BRCA1, BTC, BTG2, BTNL9, C1QTNF3, C4A, C4B, C4B_2, C5AR1,
CA2, CA8, CACNA1G, CALHM6, CAPZA1, CASP8, CBFA2T3, CBLC, CBLN1, CCDC117, CCL1, CCL15, CCL18, CCL23, CCL3, CCL3L1, CCL3L3, CCN4, CCN5, CCNJL, CCNK, CCNQ, CCNT2, CD207, CD80,
CD96, CDC42EP1, CDK16, CDKL4, CDKN2A, CDKN2B, CDNF, CDX2, CELF2, CEP120, CEP192, CEP63, CERKL, CERS3, CES5A, CFAP100, CFAP47, CGGBP1, CGNL1, CHAC1, CHIC1, CHST5, CHST6, CHST9, CITED1,
CLCF1, CLDN1, CLDN10, CLDN16, CLEC16A, CLEC2D, CLEC7A, CLIC3, CLU, CMKLR2, CNEP1R1, CNKSR2, CNNM2, CNOT9, CNR2, CNTRL, COL6A3, COL9A3, COMTD1, CPT1B, CRIP1, CRISP1, CRYBG2, CSF2RA, CSH1,
CSH2, CSHL1, CT45A1, CT45A10, CT45A2, CT45A3, CT45A5, CT45A6, CT45A7, CT45A8, CT45A9, CT47A1, CT47A10, CT47A11, CT47A12, CT47A2, CT47A3, CT47A4, CT47A5, CT47A6, CT47A7, CT47A8, CT47A9, CT47B1, CT47C1,
CTAGE1, CTAGE15, CTAGE4, CTAGE6, CTAGE8, CTAGE9, CTH, CTRC, CTSG, CTSS, CTSW, CTSZ, CXCL1, CXCL13, CXCL2, CXCL3, CYB561D1, CYFIP2, CYP2B6, CYP2E1, CYP2S1, CYP4B1, CYSLTR1, CYTH4, DAB2,
DACT2, DBNDD1, DCAF12L1, DCAF12L2, DCN, DCX, DDIT3, DEFB1, DEFB128, DEFB131A, DEFB131B, DEGS2, DENND4A, DES, DGKB, DHRS7C, DHRS9, DHX30, DICER1, DIO1, DISP2, DKKL1, DLEC1, DMD, DMXL2,
DNAH5, DNAJA3, DNAJC6, DNASE1, DOCK11, DOCK5, DPH5, DRC1, DRD5, DRP2, DTNB, DUSP6, DYNLT4, DYRK3, DYSF, EDA, EDA2R, EDEM1, EGFL6, EGR1, EGR4, EIF1B, EIF2AK3, EIF4EBP1, ELAPOR1,
ELK4, ELMOD1, EMILIN2, EML2, ENDOV, ENPP2, ENTPD4, ENTREP3, EPHB2, EPM2A, EPN3, ERAS, ERBB2, ERBB3, ERN1, ESRP1, ETV3, ETV5, EVL, EXD2, FAM110D, FAM178B, FAM187B, FAM227B, FAM89A,
FAM8A1, FBXO2, FCGR1A, FCGR1BP, FCGR2A, FCGR2B, FCGR2C, FCRL1, FCRL2, FEV, FGF14, FGFR1, FHL1, FIBIN, FIP1L1, FNDC3A, FOS, FOXA2, FOXH1, FOXI1, FREM1, FREM3, FREY1, FSD1L, FTH1,
FXYD1, FYN, FYTTD1, FZD10, G6PD, GABARAPL1, GABARAPL3, GABRA6, GABRR3, GAD2, GADD45A, GAK, GARIN4, GATA2, GBF1, GBP4, GBP7, GCLM, GCNT4, GCOM1, GDF15, GEM, GFRA2, GGT5, GH1,
GH2, GHRL, GIPR, GLB1, GLRA2, GLRX2, GNAQ, GNB4, GNRHR, GOLGA3, GOLM1, GON4L, GOT1, GP2, GPR143, GPRC5C, GPRIN1, GPRIN2, GPT2, GPX7, GRIA1, GRM5, GRP, GSG1, GSPT1,
GSTT2, GSTT2B, GTPBP3, GTSF1, GUCY2F, GYPC, GYS1, GZMM, H3C13, H3C14, H3C15, HAPLN2, HAPLN4, HAVCR1, HCN4, HEATR4, HERPUD1, HES3, HIPK2, HLCS, HMOX1, HNRNPA1, HNRNPA1L2, HNRNPA1L3, HNRNPUL1,
HOPX, HOXA13, HOXC6, HS6ST2, HTRA3, HUS1B, HVCN1, IARS1, IDH1, IDS, IER3, IFNA1, IFNA10, IFNA13, IFNA14, IFNA16, IFNA17, IFNA2, IFNA21, IFNA4, IFNA5, IFNA6, IFNA7, IFNA8, IFNLR1,
IFRD1, IFT81, IGF1, IGFALS, IGFBP3, IL2, IL20RA, IL20RB, IL22RA2, IL24, IL33R, INHBB, INSRR, IRF5, IRF6, ITCH, ITFG2, ITGB7, IZUMO4, JADE1, JMJD8, KANSL1, KAZN, KCND3, KCNIP2,
KCNK16, KCNMA1, KCNQ1, KCTD13, KDM5C, KIAA1210, KIF13A, KIF5A, KIR2DL1, KIR2DL2, KIR2DL3, KIR2DL4, KIR2DL5A, KIR2DL5B, KIR2DP1, KIR2DS1, KIR2DS2, KIR2DS3, KIR2DS4, KIR2DS5, KIR3DL1, KIR3DL2, KIR3DL3, KIR3DP1, KIR3DS1,
KLF11, KLHDC7B, KLHL5, KLK7, KNL1, KRT222, KRTAP10-1, KRTAP10-10, KRTAP10-11, KRTAP10-12, KRTAP10-2, KRTAP10-3, KRTAP10-4, KRTAP10-5, KRTAP10-6, KRTAP10-8, KRTAP10-9, KRTAP12-2, KRTAP12-3, KRTAP26-1, KRTAP7-1, KRTAP9-2, KRTAP9-3, KRTAP9-4, KRTAP9-6,
KRTAP9-7, KRTAP9-8, KRTAP9-9, LARP6, LCE1B, LCE1C, LCE1E, LDLRAD4, LEMD2, LFNG, LGALS12, LHFPL2, LILRA1, LILRA2, LILRA3, LILRA4, LILRA6, LILRB1, LILRB2, LILRB5, LIMS2, LINGO4, LIPF, LMAN1, LMX1A,
LPIN2, LRAT, LRCH1, LRCH3, LRFN2, LRPAP1, LRRC31, LRRC4B, LRRN3, LRTM1, LURAP1L, LY6G5B, MAFA, MAGI2, MAMLD1, MAP1LC3B, MAP1LC3B2, MAP2, MAP3K15, MAPK10, MBD3L2, MBD3L2B, MBD3L3, MBD3L4, MBD3L5,
MBNL3, MCF2, MED31, MESP2, MFSD2A, MIA2, MICU1, MID2, MIER1, MIIP, MLXIPL, MMP19, MMP3, MOCS1, MOGS, MOK, MOS, MOV10L1, MPIG6B, MPL, MPST, MPZL1, MS4A15, MSX2, MT1X,
MT2A, MTARC1, MTHFD1L, MUC5B, MUSTN1, MXD1, MXD3, MYL1, MYO9A, MYOD1, MYOG, MYOM1, MYRF, MYT1, MYZAP, N4BP3, NACA, NACC2, NCKAP1, NCKAP5L, NCOA7, NCR1, NDEL1, NDNF, NEURL4,
NFATC4, NFIL3, NHERF2, NHSL3, NIBAN1, NIPAL1, NKX2-1, NKX3-2, NLRP3, NMNAT1, NMT2, NOG, NPAT, NPFF, NPHP3, NPM1, NPPA, NPSR1, NPTXR, NPVF, NQO1, NR0B1, NRCAM, NSMAF, NT5C1A,
NUBPL, NUDCD1, NUDCD3, NUP205, NUPR1, NUTM2A, NUTM2B, NUTM2D, NUTM2E, NUTM2F, NUTM2G, OLFML2B, OLR1, OMP, OPA3, OPCML, OPHN1, OPN1LW, OPN1MW, OPN1MW2, OPN1MW3, OR13G1, OR2A1, OR2A4, OR2A42,
OR2A7, OR2M2, OR2M3, OR2M5, OR2M7, OR2T12, OR2T33, OR2T8, OR4A15, OR4C45, OR51E2, OR5H1, OR5H15, OR5H2, OR5H8, OR8H1, OR8H2, OR8H3, OR8U3, OSBPL6, OSGIN1, OTUD1, OTUD5, OTX1, OTX2,
P2RY10, PABPC1L2B, PADI1, PATL1, PAX3, PAX7, PAX8, PCDH15, PCK2, PCSK5, PDE1C, PDE3B, PDE6C, PDE6G, PDE6H, PDLIM2, PECAM1, PELI2, PEX19, PGAP2, PGPEP1, PHF8, PHLDB3, PHLPP2, PID1,
PIGS, PIK3R1, PITX3, PKMYT1, PKP4, PLPPR4, PNMA2, POLR2M, PPARD, PPFIA2, PPFIBP2, PPIL6, PPP1R12B, PPP1R15A, PPP4R4, PQBP1, PREPL, PRICKLE2, PRKAB1, PRKACB, PRKCZ, PRKRA, PRNP, PROC, PRODH,
PROZ, PRPH2, PRR23A, PRR23B, PRR23C, PRR35, PRRX1, PRXL2A, PSAT1, PSCA, PSENEN, PTCHD3, PTX3, PUS10, PVALB, PXK, PXN, RAB39B, RAB44, RAI14, RANBP2, RAPGEF6, RASGRP2, RASSF1, RASSF2,
RBBP4, RBM33, RBP3, REG3G, RENBP, REPIN1, RERE, RFPL1, RFPL2, RFPL3, RFPL4A, RFPL4AL1, RGS11, RGS22, RHEBL1, RHOH, RIBC1, RIBC2, RNASE2, RNASE3, RNASE6, RNASE9, RND3, RNF19B, RNF4,
RNF41, RNF6, RNLS, RORC, RPH3A, RPL18A, RPL7A, RPS4X, RPS6KA5, RS1, RUBCN, RXFP2, RXFP3, RXRG, S100A7, S100A7A, S100A7P3, SACK1F, SALL4, SAMD10, SARDH, SBSPON, SCN11A, SCN5A, SCNN1A,
SCOC, SCYL3, SDK2, SEC14L2, SENP5, SEPSECS, SEPTIN4, SERINC4, SERPIND1, SF3B3, SGCD, SGCG, SGTB, SH2D3C, SH3BGR, SH3RF2, SHISA8, SHOC1, SHTN1, SIGLEC14, SIGLEC5, SIX4, SLC12A8, SLC12A9, SLC13A3,
SLC13A4, SLC13A5, SLC16A14, SLC17A3, SLC17A6, SLC1A4, SLC22A10, SLC22A25, SLC22A6, SLC22A9, SLC24A2, SLC24A4, SLC25A30, SLC25A45, SLC26A5, SLC26A6, SLC29A4, SLC37A1, SLC3A2, SLC4A5, SLC4A8, SLC66A2, SLC6A19, SLC7A11, SLC7A6,
SLC9B2, SLC9C1, SLCO6A1, SLFN5, SLITRK4, SMCO3, SNRNP70, SNTB1, SNX14, SNX20, SNX22, SNX24, SORBS2, SOS1, SOX18, SOX5, SP3, SP4, SPO11, SPTB, SPX, SQSTM1, SRGAP2, SRXN1, SSX1,
SSX2, SSX2B, SSX3, SSX4, SSX4B, SSX5, SSX6P, SSX7, SSX8P, SSX9P, ST3GAL1, ST3GAL5, STAM2, STAT4, STC2, STK32A, STK40, STRN4, STX11, STX16, SUPT7L, SYCP2, SYN2, SYNJ1, SYNRG,
SYTL5, SYVN1, TACR1, TANC2, TAS2R14, TAS2R19, TAS2R20, TAS2R30, TAS2R31, TAS2R33, TAS2R36, TAS2R43, TAS2R45, TAS2R46, TAS2R50, TBC1D14, TBC1D20, TBC1D22B, TBC1D8B, TBKBP1, TBXA2R, TBXAS1, TCF7, TCHH, TEDC1,
TET1, TEX14, TEX15, TEX36, TFAP2D, THAP7, THSD4, TIMP3, TKTL1, TLR8, TMBIM6, TMC2, TMED8, TMEM107, TMEM273, TMPRSS11E, TMPRSS15, TMPRSS3, TNFRSF10A, TNFRSF10B, TNFRSF10C, TNFRSF10D, TNFRSF17, TNFRSF4, TNIK,
TNRC6B, TOLLIP, TOM1, TP53RK, TPCN1, TPD52L1, TPH1, TPP1, TPP2, TPSAB1, TPSB2, TRANK1, TRAPPC6B, TREM1, TRIM23, TRIM3, TRIM39, TRIM43, TRIM43B, TRIM44, TRIM49, TRIM49B, TRIM49C, TRIM49D1, TRIM49D2,
TRIM51, TRIM51G, TRIM64, TRIM64B, TRIM64C, TRIM66, TRIM77, TRIP12, TRPM1, TRPV6, TSC1, TSC22D3, TSEN15, TSPAN8, TSPYL2, TTC13, TTC8, TUBE1, TUBGCP6, TUFT1, TXNRD1, TYROBP, UBALD2, UBASH3A, UBE2U,
UBE4A, UBL4B, UBXN7, ULBP1, ULBP2, ULBP3, UNG, VASH2, VAV1, VAX1, VEPH1, VGLL4, VIL1, VPS13B, VPS13C, VRK3, VSIG1, VXN, WARS1, WDR17, WIPF3, WIPI1, WIPI2, WNT3A, XBP1,
XDH, XPNPEP1, XPO5, YARS1, YDJC, YJEFN3, YY1AP1, ZAN, ZBTB16, ZBTB42, ZCCHC8, ZFAND3, ZFYVE1, ZIC4, ZKSCAN8, ZMYND11, ZNF282, ZNF329, ZNF354B, ZNF383, ZNF385A, ZNF420, ZNF462, ZNF48, ZNF503,
ZNF652, ZNF696, ZNF780A, ZSCAN26, ZSWIM1, ZZEF1

Study: PMC4321714
